Gene list: hsa-miR-4283
Species: Homo sapiens
Database: Harmonizome dataset TargetScan Predicted Conserved microRNA Targets
Link: http://www.targetscan.org/cgi-bin/targetscan/vert_70/targetscan.cgi?mirg=hsa-miR-4283
Set type: microRNA
Association: target gene-microRNA associations predicted using conserved miRNA seed sequences
Measurement: association by computational motif search

Genes (187):
POGK, PLAUR, ERLIN2, FBXL12, MATN2, PPARD, ABI3, LYZL6, SPSB4, TAOK2, C10orf62, PLEKHG6, PRSS27, KCNC4, PLAGL2, LDB3, IGFN1, CLIP3, PLK3, SHISA4, RGR, OTUB2, TTC31, TMEM234, SMARCB1,
HPCA, CSK, CBLC, ZBTB22, SIRT2, TGM3, HOXB7, COL5A3, USH1G, ENO2, EDA, ANGEL1, ST6GALNAC6, MYCL, TAL1, HDAC5, TNFSF8, EIF4G1, SPAG7, LIN52, TOMM34, ERGIC1, SFXN3, SLC27A4, SLC25A44,
FBXL16, DMWD, TIMP2, GNA15, CNOT12, TLN2, MYO1C, CSNK1G1, DESI1, PAQR7, ARFIP2, SMARCD1, RAB36, WSCD2, PTMS, DIO3, H3C11, MSRB3, AEN, ASIC2, H2AC6, ENTPD6, BLOC1S3, PNMA5, TTBK1,
ARSI, PRMT2IP, KLHL18, LURAP1, RNF24, ST8SIA2, TGM2, ABR, CYP26B1, HDGFL1, UBE2L6, MLXIP, MAFG, PAK4, STX1B, ECE2, PIANP, SMG6, PDE2A, ENSA, SDC3, LRP1, CLDN19, HDGF, PRSS8,
PSKH1, NCOR2, SP2, SYP, ZC3H12C, AK1, ZNF740, PLEKHO2, SCAF1, INPP5B, SCN2B, LZTS1, RNF8, EPHA8, TCEANC2, MYOD1, GIGYF1, MBD6, TMEM120B, ST3GAL1, LMTK3, SLC16A2, MIMS2, ARVCF, CSMD2,
SCNN1G, CCDC140, PI16, HEXA, TRARG1, UBALD1, ZNF618, KHDRBS1, FOSB, SHANK3, LMTK1, KIAA0930, ESRRA, NFIX, TXLNA, TINAGL1, EBF4, TBC1D20, PTPRE, PDAP1, ABHD4, ZNF385A, FBXO41, KMT2D, LRFN1,
CLCF1, YAF2, ADCYAP1R1, SAMD4B, ITPR2, ADCY6, LRCH4, IGF2BP1, CDX1, LMX1B, CBARP, RASD1, TSPAN14, MAGIX, MED29, NGFR, MLLT6, CTDSP2, FGFR1, SCRT2, PHF21A, TNRC6B, PPM1F, NAA40, CPLX2,
WIZ, FURIN, THSD4, ELAPOR1, ANKRD52, CTIF, DRP2, TACC1, PLXNA1, NDOR1, SYT2, TET3
